aspartate metabolic process
Schizosaccharomyces pombe, Gene Ontology annotations

The chemical reactions and pathways involving aspartate, the anion derived from aspartic acid, 2-aminobutanedioic acid.

Identifier: GO:0006531
Synonyms: aspartate metabolism
Parent terms: is a amino acid metabolic process; is a dicarboxylic acid metabolic process
Child terms with annotated genes: L-aspartate biosynthetic process (2); L-aspartate catabolic process (1)
Aspect: biological process
Evidence codes: ISS sequence or structural similarity

Genes annotated directly (2):
- caa1 (aspartate aminotransferase): involved in, ISS
- maa1 (aspartate aminotransferase Maa1): involved in, ISS
